# NSC-661755

Organism: Homo sapiens
Source: Probes & Drugs

Targets (4):
- ALDH1A1 (aldehyde dehydrogenase 1 family member A1): biochemical pActivity 5.05
- CYP1A2 (cytochrome P450 family 1 subfamily A member 2): biochemical pActivity 6.7
- CYP2D6 (cytochrome P450 family 2 subfamily D member 6 (gene/pseudogene)): biochemical pActivity 5.3
- PTPN11 (protein tyrosine phosphatase non-receptor type 11): biochemical pActivity 5.1
